GO term: peroxiredoxin activity
Species: Macaca mulatta
Database: Gene Ontology annotations
Description: Catalysis of the reaction: [protein]-dithol + ROOH = [protein]-disulfide + H2O + ROH.
Identifier: GO:0051920
Synonyms: PRDX activity; Prx activity
Parent terms: is a peroxidase activity
Child terms with annotated genes: thioredoxin-dependent peroxiredoxin activity (6)
Aspect: molecular function
Evidence codes: IEA electronic annotation

Genes annotated directly: enables, IEA (7):
PRDX2 PRDX4 PRDX1 PRDX6 PARK7 A0A5F8AKU6 PRDX3

Further genes annotated to more specific terms (1):
PRDX5
